# cilia morphology variant WBPhenotype:0000615

Organism: Caenorhabditis elegans
Source: WormEnrichr library Phenotypes WormBase 2018
Set type: genes associated with a phenotype

Genes (32):
- arl-13 (ADP-ribosylation factor-like protein 13B)
- bbs-1 (BBSome complex member BBS1)
- bbs-8 (Tetratricopeptide repeat protein 8)
- che-10 (Rootletin)
- che-11 (WD_REPEATS_REGION domain-containing protein)
- che-13 (Intraflagellar transport protein che-13)
- che-2 (WD_REPEATS_REGION domain-containing protein)
- che-3 (Cytoplasmic dynein 2 heavy chain 1)
- daf-10 (Intraflagellar transport protein 122 homolog)
- dlk-1 (Mitogen-activated protein kinase kinase kinase dlk-1)
- dyf-17 (Verprolin)
- dyf-18 (Protein kinase domain-containing protein)
- dyf-2 (WD repeat-containing protein dyf-2)
- dyf-5 (Serine/threonine-protein kinase dyf-5)
- H01G02.4 (BRCT domain-containing protein)
- ift-139 (Tetratricopeptide repeat protein 21 homolog)
- kap-1 (Kinesin-associated protein)
- klp-11 (Kinesin-like protein)
- mec-8 (RRM domain-containing protein)
- mir-1019 (ncRNA)
- moag-4 (Modifier of protein aggregation 4)
- nhr-67 (Nuclear hormone receptor family member nhr-67)
- osm-1 (Intraflagellar transport protein osm-1)
- osm-3 (Osmotic avoidance abnormal protein 3)
- osm-5 (Intraflagellar transport protein 88 homolog)
- osm-6 (Intraflagellar transport protein 52 C-terminal domain-containing protein)
- pmk-3 (Mitogen-activated protein kinase pmk-3;mitogen-activated protein kinase)
- rabx-5 (Rab5 GDP/GTP exchange factor)
- sql-1 (GRIP domain-containing protein)
- tba-6 (Tubulin alpha chain)
- tbb-4 (Tubulin beta-4 chain)
- uev-3 (UBC core domain-containing protein;Ubiquitin-conjugating enzyme E2 )
